GO term: regulation of mitotic spindle organization
Species: Sus scrofa
Database: Gene Ontology annotations
Description: Any process that modulates the rate, frequency or extent of the assembly, arrangement of constituent parts, or disassembly of the microtubule spindle during a mitotic cell cycle.
Identifier: GO:0060236
Synonyms: regulation of mitotic spindle organisation
Parent terms: is a regulation of spindle organization
Regulates: regulates mitotic spindle organization
Child terms with annotated genes: regulation of mitotic spindle assembly (17)
Aspect: biological process
Evidence codes: IBA biological aspect of ancestor; IEA electronic annotation; ISS sequence or structural similarity

Genes annotated directly (4):
- BORA (BORA aurora kinase A activator): involved in, IBA; IEA
- ANKRD53 (ankyrin repeat domain 53): involved in, IBA; IEA
- RAE1 (ribonucleic acid export 1): involved in, ISS; IEA
- FSD1 (fibronectin type III and SPRY domain containing 1): involved in, IBA; IEA

Genes annotated directly: involved in, IEA (7):
- DCTN1 (dynactin subunit 1)
- DYNC1H1 (dynein cytoplasmic 1 heavy chain 1)
- GPSM2 (G protein signaling modulator 2)
- MAP9 (microtubule associated protein 9)
- NUMA1 (nuclear mitotic apparatus protein 1)
- NUP62 (nucleoporin 62)
- TPX2 (TPX2 microtubule nucleation factor)

Further genes annotated to more specific terms (17):
CCSAP, CEP97, CHMP1A, CHMP2A, CHMP2B, CHMP4A, CHMP5, CHMP6, DRG1, HSPA1A, HSPA1B, LOC102165761, PLK1, RCC1, RPGR, TPR, VPS4B
